Relations of Saccharomyces cerevisiae GSH1 in curated interaction databases, through Pathway Commons

GSH1 interacts with CCR4 (BioGRID) [PMID 29158339]; CCT4 (IntAct) [PMID 16429126]; CCT6 (IntAct) [PMID 16429126]; IDH2 (IntAct) [PMID 16429126]; IMD2 (IntAct/BioGRID) [PMID 16429126]; IMD3 (IntAct) [PMID 16429126]; IMD4 (IntAct/BioGRID) [PMID 16429126]; KRI1 (IntAct) [PMID 16429126]; NAB2 (BioGRID) [PMID 19840948]; OLA1 (IntAct) [PMID 16429126]; PAB1 (IntAct) [PMID 16429126]; RNR1 (IntAct) [PMID 16429126]; RPL3 (IntAct) [PMID 16429126]; RPN1 (IntAct) [PMID 16429126]; RPS3 (IntAct) [PMID 16429126]; SSA1 (IntAct) [PMID 19536198]; SSA2 (IntAct) [PMID 19536198]; XRN1 (IntAct) [PMID 16429126].